# GYNECOLOGIC DISEASE (MULTIVARIATE ANALYSIS)

Organism: Homo sapiens
Source: Enrichr library GWAS Catalog 2025
Set type: genes mapped to variants associated with a trait
Resource: https://www.ebi.ac.uk/gwas

Genes (12):
BRCA1, BNC1, SH3GL3, WNT4, TNRC6B, RIC8A, CDC42, BET1L, GREB1, GABBR2, SOX9, PDE1C
